vitamin K biosynthetic process
Mus musculus, Gene Ontology annotations

The chemical reactions and pathways resulting in the formation of any of the forms of vitamin K, quinone-derived vitamins which are involved in the synthesis of blood-clotting factors in mammals.

Identifier: GO:0042371
Synonyms: vitamin K anabolism; vitamin K biosynthesis; vitamin K formation; vitamin K synthesis
Parent terms: is a ketone biosynthetic process; is a fat-soluble vitamin biosynthetic process; is a vitamin K metabolic process
Aspect: biological process
Evidence codes: IBA biological aspect of ancestor; IEA electronic annotation; ISO sequence orthology; ISS sequence or structural similarity

Genes annotated directly (2):
- Ubiad1 (UbiA prenyltransferase domain containing 1): involved in, ISS; IBA; IEA; ISO
- Vkorc1 (vitamin K epoxide reductase complex, subunit 1): acts upstream of or within, ISO PMID:12072400
